Organism: Homo sapiens
Source: Gene Ontology annotations
Aspect: biological process
Evidence codes: IBA biological aspect of ancestor; IDA direct assay; IEA electronic annotation; IGI genetic interaction; IMP mutant phenotype; NAS non-traceable author statement; TAS traceable author statement

Genes annotated directly (8):
- ERAP1 (endoplasmic reticulum aminopeptidase 1): involved in, NAS PMID:12748171; TAS PMID:15691326; IEA
- IDE (insulin degrading enzyme): involved in, IMP PMID:20364150
- B2M (beta-2-microglobulin): involved in, IGI with HLA-A PMID:24643698
- HLA-A (major histocompatibility complex, class I, A): involved in, IDA PMID:1402688; IDA PMID:20364150; IDA PMID:24643698
- TAP1 (transporter 1, ATP binding cassette subfamily B member): involved in, IMP PMID:11133832; NAS PMID:19297616; IBA
- TAPBP (TAP binding protein): involved in, IEA
- TAP2 (transporter 2, ATP binding cassette subfamily B member): involved in, IMP PMID:1538751; NAS PMID:19297616; IDA PMID:8496691; IEA
- ERAP2 (endoplasmic reticulum aminopeptidase 2): involved in, TAS PMID:15691326; IEA

Complexes and other annotated entities (1):
- TAP antigen peptide transporter complex: involved in, NAS PMID:19297616

Further genes annotated to more specific terms (13):
AZGP1, HLA-B, HLA-C, HLA-E, HLA-F, HLA-G, HLA-H, RAET1E, RAET1G, RAET1L, ULBP1, ULBP2, ULBP3

GO term: antigen processing and presentation of endogenous peptide antigen via MHC class I
The process in which an antigen-presenting cell expresses a peptide antigen of endogenous origin on its cell surface in association with an MHC class I protein complex. The peptide antigen is typically, but not always, processed from a whole protein. Class I here refers to classical class I molecules.
Identifier: GO:0019885
Synonyms: endogenous peptide antigen processing and presentation via MHC class I
Parent terms: is a antigen processing and presentation of peptide antigen via MHC class I; is a antigen processing and presentation of endogenous peptide antigen
Child terms with annotated genes: antigen processing and presentation of endogenous peptide antigen via MHC class I via ER pathway (14)
